Organism: Homo sapiens
Source: GTRD 20.06
Method: at least one ChIP-seq meta-cluster of the factor in the promoter, -1000 to +100 bp from the transcription start site

Bound genes (1):
- STAT6 (signal transducer and activator of transcription 6)

Factor: ZNF747 (zinc finger protein 747)
